Organism: Homo sapiens
Source: ChEA3 tissue library, endocrine glands
Content: genes co-expressed with the factor in samples of this tissue

Co-expressed genes (300):
CST9, RP11-629O4.1, NECAP1P1, NENFP2, EIF4BP4, RP11-47A17.2, DGAT2L7P, RP11-116B19.2, PVALEF, OR52E1, PPIL1P1, LCE5A, LRRC37A12P, USP17L23, RP11-636N17.1, CACNG5, CSTP2, MICC, RP11-10F11.2, AF146191.8, DNAI2, RP11-140C5.3, RP11-109L13.5, CTD-2195M18.2, RP11-419M24.1,
DEFB127, CYP4F9P, VN1R96P, OPALIN, MSMB, GPR101, OR2A12, FAM27E2, IZUMO1R, TRBV6-1, RP1-305G21.1, RP11-747I9.1, SDR42E1P1, RP11-182E14.1, RP11-791G16.5, CTC-447K7.1, KIF18BP1, ALG1L7P, OR4G2P, CH17-128G5.1, FAM197Y9, THAP12P8, RP13-75G22.1, RP11-34H11.3, ACTL9,
MRPL40P1, IGLVV-58, AL590762.7, ARSLP1, TMEM82, OR2A5, RP11-266L9.3, MRPL2P1, SPACA5B, RFPL3, HSFX2, RP11-66N5.2, RP11-54C4.2, KATNBL1P2, ENPP7P14, PPP1R2P4, RP11-483E23.3, IGLVI-38, USP17L27, USP17L28, USP17L29, USP17L30, OR5M4P, C8orf74, USP17L5,
IGHVIII-11-1, OR5D18, GAPDHP54, PABPC1P5, RP11-12L8.2, ADAM21P1, AC105342.1, MYRFL, ABCG8, KRT17P2, CYP26A1, MCCD1P2, BTBD6P1, GRM5, RP11-313I2.10, RP11-440D17.5, EPX, OR6M2P, POM121L2, TRIM50, UNC93B4, RP11-588L15.1, BNIP5, RP11-740N7.4, PGLYRP4,
SDR42E1P2, RP5-1136G13.1, RP11-292I17.1, RP11-355B11.1, MTND6P6, RP11-1217F2.17, RP11-503I22.2, AC013403.13, RP11-170N16.1, MRPS6P4, FAM166AP10, TRIM60P15, RP1-153P14.3, RP11-211A18.2, ACTR3BP2, RP11-460I13.6, CTD-3187F8.15, RP11-101B14.1, GOLGA6B, SPMIP7, SDR42E1P4, IGKV1OR2-2, HNRNPA1P58, HAUS1P2, RP11-1084J3.3,
ACE3P, AC000081.2, RPL12P44, GLYATL1P4, RP11-588F10.1, KRT18P15, HTR6, CROCCP5, OR10H1, RP11-160C18.2, RP11-1100L3.4, RP5-850E9.3, TTLL13, SCGN, FOSL1P1, DNAJA1P5, CTB-95D12.1, ELL2P3, OR7E148P, PDSS1P1, PRR32, GABRR3, HLA-P, MROH2B, CUBNP3,
CTC-571O20.1, EGLN1P1, USH1G, KRT18P8, VDAC1P3, RP11-433O3.1, RP11-434D2.10, AC109829.1, ALOX15P2, SIGLEC17P, GNL2P1, KCNJ18, ASPRV1, CTD-2651C21.3, SLC45A1, NPIPB1P, CYP2G1P, RP11-844G16.1, NKAIN1P1, AC144838.3, RP5-1132H15.3, TIFAB, RP4-758J24.4, CBX1P4, BRI3P1,
RP11-368M16.3, PCSK4, SLC16A6P1, PEBP1P1, CTA-85E5.6, NPY2R, DMAC1P1, ZAN, VN1R51P, SLC17A1, SERPINH1P1, CHCHD4P3, LIPN, RP1-300I2.2, RGS9BP, HNRNPA1P14, SF3A3P2, CTC-490E21.12, AC090954.5, SIRPB3P, RP11-1281K21.2, ACTBP7, RP11-566K11.2, CFAP119, RP3-407E4.3,
TBC1D3D, CHODL, SH3GL1P1, RP11-713H12.2, PIP5K1P1, CTRB2, LHX8, AC092664.1, RDH8, AQP8, NPSR1, HSD17B7P1, NF1P10, SCML2P2, RP4-740C4.5, RP5-966M1.7, CYB561D2, AC018755.16, RP1-145M24.1, RP11-73B8.1, ADAMTS7P3, RP11-447L10.1, PDLIM1P4, NPIPB7, HOXC8,
ARF4P4, RP11-19N8.2, IGKV1-13, CABP1, RP11-434I12.5, NF1P8, RP11-517P14.7, OR8B2, RP11-567G24.1, HAUS6P3, RP11-452D2.1, TRAV20, PNLDC1, CCDC178, LDHAP1, FAM131C, HIGD1AP17, NANOGNBP2, NLE1, GLRA1, GAB4, ART2P, RPSAP70, RP11-5P18.10, NCLN,
ZNF285BP, FOXS1, NRBF2P2, SH3GL1P2, ABCB10P4, FEN1P1, SERPINE3, GFRA3, HSP90AB4P, RP11-228M15.1, FAM166AP7, RFX6, TNPO1P3, LHX3, AIMP1P1, RP11-631M21.7, RSPO1, LIPK, TAF9BP1, NOX3, MNX1, RP11-421K23.1, COLQ, RP11-674I16.1, TRIM67,
NDUFB4P1, DRC1, RP11-504G3.4, WFIKKN2, FAM197Y3, ZFP57, SLC35G6, USP17L24, USP17L25, USP17L26, CLCN1, RP11-561O4.1, SAA4, SLC41A3, SKOR1, BTBD18, RP11-589M4.4, RP11-153M7.1, KRT83, SYT2, CICP26, DDX55P1, RP11-492C2.1, TMEM252, CTRB1

Transcription factor: EVX2 (even-skipped homeobox 2)
